negative regulation of viral process
Homo sapiens, Harmonizome dataset GO Biological Process Annotations 2015

Any process that stops, prevents, or reduces the frequency, rate or extent of a multi-organism process in which a virus is a participant. (Gene Ontology, GO_0048525)

Link: http://amigo.geneontology.org/amigo/term/GO:0048525
Set type: biological process

Genes (78):
- ADAR (adenosine deaminase RNA specific)
- APCS (amyloid P component, serum)
- APOBEC3C (apolipoprotein B mRNA editing enzyme catalytic subunit 3C)
- APOBEC3F (apolipoprotein B mRNA editing enzyme catalytic subunit 3F)
- APOBEC3G (apolipoprotein B mRNA editing enzyme catalytic subunit 3G)
- APOBEC3H (apolipoprotein B mRNA editing enzyme catalytic subunit 3H)
- BST2 (bone marrow stromal cell antigen 2)
- BTBD17 (BTB domain containing 17)
- CCL3 (C-C motif chemokine ligand 3)
- CCL5 (C-C motif chemokine ligand 5)
- CCNK (cyclin K)
- EIF2AK2 (eukaryotic translation initiation factor 2 alpha kinase 2)
- FAM111A (FAM111 trypsin like peptidase A)
- FCN1 (ficolin 1)
- FCN3 (ficolin 3)
- GSN (gelsolin)
- HDAC1 (histone deacetylase 1)
- HMGA2 (high mobility group AT-hook 2)
- IFI16 (interferon gamma inducible protein 16)
- IFIT1 (interferon induced protein with tetratricopeptide repeats 1)
- IFITM1 (interferon induced transmembrane protein 1)
- IFITM2 (interferon induced transmembrane protein 2)
- IFITM3 (interferon induced transmembrane protein 3)
- IFNA2 (interferon alpha 2)
- IFNB1 (interferon beta 1)
- IFNL3 (interferon lambda 3)
- ILF3 (interleukin enhancer binding factor 3)
- INPP5K (inositol polyphosphate-5-phosphatase K)
- ISG15 (ISG15 ubiquitin like modifier)
- ISG20 (interferon stimulated exonuclease gene 20)
- JUN (Jun proto-oncogene, AP-1 transcription factor subunit)
- LTF (lactotransferrin)
- MAVS (mitochondrial antiviral signaling protein)
- MBL2 (mannose binding lectin 2)
- MID2 (midline 2)
- MX1 (MX dynamin like GTPase 1)
- OAS1 (2'-5'-oligoadenylate synthetase 1)
- OAS3 (2'-5'-oligoadenylate synthetase 3)
- OASL (2'-5'-oligoadenylate synthetase like)
- PARP10 (poly(ADP-ribose) polymerase family member 10)
- PLSCR1 (phospholipid scramblase 1)
- PML (PML nuclear body scaffold)
- POU2F3 (POU class 2 homeobox 3)
- PRKN (parkin RBR E3 ubiquitin protein ligase)
- PROX1 (prospero homeobox 1)
- PTX3 (pentraxin 3)
- REST (RE1 silencing transcription factor)
- RNASEL (ribonuclease L)
- RSAD2 (radical S-adenosyl methionine domain containing 2)
- SLPI (secretory leukocyte peptidase inhibitor)
- SNX3 (sorting nexin 3)
- SRPK1 (SRSF protein kinase 1)
- SRPK2 (SRSF protein kinase 2)
- STAT1 (signal transducer and activator of transcription 1)
- TARDBP (TAR DNA binding protein)
- TFAP4 (transcription factor AP-4)
- TNF (tumor necrosis factor)
- TNIP1 (TNFAIP3 interacting protein 1)
- TRIM10 (tripartite motif containing 10)
- TRIM11 (tripartite motif containing 11)
- TRIM13 (tripartite motif containing 13)
- TRIM14 (tripartite motif containing 14)
- TRIM15 (tripartite motif containing 15)
- TRIM21 (tripartite motif containing 21)
- TRIM25 (tripartite motif containing 25)
- TRIM26 (tripartite motif containing 26)
- TRIM27 (tripartite motif containing 27)
- TRIM28 (tripartite motif containing 28)
- TRIM31 (tripartite motif containing 31)
- TRIM32 (tripartite motif containing 32)
- TRIM35 (tripartite motif containing 35)
- TRIM5 (tripartite motif containing 5)
- TRIM56 (tripartite motif containing 56)
- TRIM62 (tripartite motif containing 62)
- TRIM8 (tripartite motif containing 8)
- VAPA (VAMP associated protein A)
- ZC3HAV1 (zinc finger CCCH-type containing, antiviral 1)
- ZNF639 (zinc finger protein 639)
